# D-Arginine and D-Ornithine Metabolism

Organism: Homo sapiens
Source: PathWhiz, Enrichment Map gene sets

Genes (1):
DAO

Identifier: PW000019
